microRNA set: positive regulation of leukocyte activation (GO:0002696)
Species: Mus musculus
Database: miEAA, GO Annotations mature

microRNAs (1):
- mmu-miR-155-5p
